sensory system disease
Homo sapiens, Harmonizome dataset DISEASES Curated Gene-Disease Association Evidence Scores

A nervous system disease which is located in a part of the nervous system responsible for processing sensory information that consists of sensory receptors, neural pathways, and parts of the brain involved in sensory perception. Commonly recognized sensory systems are those for vision, hearing, somatic sensation (touch), taste and olfaction (smell). (Human Disease Ontology, DOID_0050155)

Set type: disease
Association: gene-disease associations by integrating evidence from manual literature curation
Measurement: association by literature curation

Genes (300):
CRYGB, WFS1, POU3F4, CFHR5, SLC26A5, GDF6, BEST1, SLC16A12, COL4A6, STRC, ELMOD3, CRYGS, CRYGC, C2, ADGRV1, SLC26A4, GFER, PDE6B, PCYT1A, ERCC2, CIB2, LIPC, ELOVL4, ESPN, IMPDH1,
IDH3B, CTDP1, CFB, CX3CR1, CNGB3, ERCC6, LHFPL5, PDE6G, HSF4, RP2, OTOG, CFHR4, TMPRSS3, NAA10, LRIT3, ILDR1, RD3, RHO, ACTG1, NDP, CABP2, GRK1, FTL, USH2A, NEK2,
SLC33A1, DIAPH1, CYP1B1, SERPINB6, OTOF, PRPF8, P2RX2, CLDN14, SIX6, CCDC50, VIM, GJA1, PDE6A, PCARE, USH1G, PEX7, CNGB1, AGPS, MYOC, SLC24A1, RDX, MYH14, NR2E3, ERCC1, CFI,
CNGA1, TMC1, STRA6, TIMP3, USH1C, STRCP1, COL2A1, PRPF31, LTBP2, CYP27A1, VCAN, OTOGL, LOXHD1, CA4, EBP, OCRL, GJB3, RGR, CRYBB2, EPG5, SNX3, VAX1, TLR4, TSPEAR, CDHR1,
LRAT, MERTK, EYA4, KLHL7, TBC1D24, ZNF513, RPGRIP1, TDRD7, PITPNM3, KCNJ13, OTX2, ALMS1, CRYBB1, SIX1, SHH, RLBP1, CEP290, DIABLO, PROM1, ASB10, OPTN, CRYAA, SLC7A14, POU4F3, PRPH2,
PITX3, MAK, RPE65, MSRB3, AGK, CHM, PNPT1, GJB2, TMIE, CACNA1F, GPR179, CHMP4B, PTPRQ, C1QTNF5, RAX2, EPHA2, LOXL1, CRB1, NYX, ESRRB, MYO6, DHDDS, GNPAT, DIAPH3, MAP2,
FLVCR1, HMGB3, TPRN, DMPK, SDCCAG8, BFSP2, NRL, RECQL4, MYO7A, COL11A1, ABHD5, HGF, CRYGD, CFH, LRP5, ABCA4, SNRNP200, PRPS1, SLC4A4, CABP4, PDZD7, HYCC1, CEACAM16, CRX, F13B,
GUCY2D, CDH23, WDR36, RB1, GALK1, CST3, RP9, C9, CRYAB, ADAM9, MYO3A, ASPM, SMPX, OTOA, PITX2, KCNV2, TRPM1, ALDH1A3, ATP2B2, GRXCR1, ABCB6, C3, SPATA7, PRCD, GDF3,
CERKL, BFSP1, HCCS, EYS, HMX1, LIM2, TOPORS, PCDH15, WDR19, NTF4, MARVELD2, RAX, COL11A2P1, RIMS1, CRYBA1, HTRA1, TULP1, KCNQ4, CRYBA4, COL11A2, PHYH, RAB3GAP2, CRYBA2, ADCY1, TRIOBP,
VSX2, TECTA, ABHD12, FZD4, CFHR2, SLC17A8, WHRN, GPR143, AIPL1, RBP3, GALT, ARL6, CNGA3, GNAT1, FYCO1, MYO15A, CNNM4, FAM161A, TTLL5, APOE, GJB6, GUCA1B, GRM6, MIP, PAX6,
CRYBB3, GSDME, CFAP418, RP1, NHS, LCA5, MAF, TTC8, RDH12, FSCN2, HMCN1, PABPN1, ROM1, COCH, FOXE3, KARS1, BMP4, MYO1A, MYH9, MFRP, TNC, PRPF6, TBK1, GRHL2, PRPF3,
RPGR, FOXC1, SOX2, SYNE4, MVK, GJA3, FBLN5, SEMA4A, PJVK, SMOC1, IMPG2, CETP, RARB, RAB28, CLRN1, SAG, HARS1, OPA3, GJA8, UNC119, GRXCR2, CHN1, BCOR, NMNAT1, SRD5A3
